Gene set: response to copper ion
Species: Homo sapiens
Database: Harmonizome dataset GO Biological Process Annotations 2025
Description: Any process that results in a change in state or activity of a cell or an organism (in terms of movement, secretion, enzyme production, gene expression, etc.) as a result of a copper ion stimulus. (Gene Ontology, GO_0046688)
Link: http://amigo.geneontology.org/amigo/term/GO:0046688
Set type: biological process
Association: gene-biological process associations from curated gene annotations
Measurement: association by literature curation

Genes (22):
- MT4 (metallothionein 4)
- MT1A (metallothionein 1A)
- DAXX (death domain associated protein)
- AQP2 (aquaporin 2)
- MT1HL1 (metallothionein 1H like 1)
- ATP7B (ATPase copper transporting beta)
- IL1A (interleukin 1 alpha)
- HSF1 (heat shock transcription factor 1)
- SNCA (synuclein alpha)
- MT3 (metallothionein 3)
- MT1F (metallothionein 1F)
- MT1H (metallothionein 1H)
- PRNP (prion protein (Kanno blood group))
- MT1B (metallothionein 1B)
- MT1X (metallothionein 1X)
- ATP5F1D (ATP synthase F1 subunit delta)
- MT1M (metallothionein 1M)
- LOXL2 (lysyl oxidase like 2)
- MT1E (metallothionein 1E)
- MINDY4 (MINDY lysine 48 deubiquitinase 4)
- MT1G (metallothionein 1G)
- MT2A (metallothionein 2A)
